GO term: carboxylesterase activity
Species: Danio rerio
Database: Gene Ontology annotations
Description: Catalysis of the reaction: a carboxylic ester + H2O = a carboxylate + an alcohol + H+.
Identifier: GO:0106435
Parent terms: is a carboxylic ester hydrolase activity
Aspect: molecular function
Evidence codes: IBA biological aspect of ancestor; IEA electronic annotation; ISS sequence or structural similarity

Genes annotated directly (2):
- ces3 (carboxylesterase 3): enables, IEA; IBA
- ovca2 (OVCA2 serine hydrolase domain containing): enables, IEA; ISS

Genes annotated directly: enables, IEA (10):
abhd2b, si:ch73-89b15.3, cel.1, cel.2, abhd2a, ces2b, si:ch211-71n6.4, rpe65b, rpe65c, si:dkey-30c15.17
